Organism: Saccharomyces cerevisiae S288C
Source: Alliance of Genome Resources disease annotations
Evidence codes: IEA electronic annotation; ISS sequence or structural similarity

Associated genes (89):
- AAH1 (adenine deaminase): marker via orthology, IEA based on ADA (Hsa)
- ARC15 (Arc15p): marker via orthology, IEA based on ARPC5 (Hsa)
- BCK1 (mitogen-activated protein kinase kinase kinase BCK1): marker via orthology, IEA based on MAP3K8 (Hsa)
- BRN1 (condensin subunit BRN1): marker via orthology, IEA based on NCAPH (Hsa)
- BUD2 (GTPase-activating protein BUD2): marker via orthology, IEA based on DAB2IP (Hsa)
- CAK1 (cyclin-dependent protein kinase-activating kinase CAK1): implicated via orthology, IEA based on CDK4 (Hsa), CDK6 (Hsa) | marker via orthology, IEA based on CDK4 (Hsa); IEA based on CDK6 (Hsa)
- CDC15 (serine/threonine protein kinase CDC15): implicated via orthology, IEA based on MAP3K1 (Hsa)
- CDD1 (cytidine deaminase): implicated via orthology, IEA based on CDA (Hsa)
- COY1 (CCAAT displacement transcription factor COY1): marker via orthology, IEA based on CUX1 (Hsa)
- CRM1 (exportin CRM1): implicated via orthology, IEA based on XPO1 (Hsa)
- CTS2 (putative chitinase): marker via orthology, IEA based on CHI3L1 (Hsa)
- CYC1 (cytochrome c isoform 1): implicated via orthology, IEA based on CYCS (Hsa) | marker via orthology, IEA based on CYCS (Hsa)
- CYC7 (cytochrome c isoform 2): implicated via orthology, IEA based on CYCS (Hsa) | marker via orthology, IEA based on CYCS (Hsa)
- CYC8 (transcription regulator CYC8): implicated via orthology, IEA based on KDM6A (Hsa)
- ECM5 (Ecm5p): marker via orthology, IEA based on KDM5A (Hsa)
- EFT1 (elongation factor 2): marker via orthology, IEA based on EEF2 (Hsa)
- EFT2 (elongation factor 2): marker via orthology, IEA based on EEF2 (Hsa)
- EST2 (telomerase reverse transcriptase): implicated via orthology, IEA based on TERT (Hsa)
- FKH1 (forkhead family transcription factor FKH1): marker via orthology, IEA based on FOXA1 (Hsa)
- FMS1 (polyamine oxidase): implicated via orthology, IEA based on PAOX (Hsa)
- FUM1 (fumarase FUM1): implicated via orthology, IEA based on FH (Hsa)
- GCN5 (histone acetyltransferase GCN5): marker via orthology, IEA based on KAT2A (Hsa)
- GPA1 (guanine nucleotide-binding protein subunit alpha): marker via orthology, IEA based on GNAQ (Hsa)
- GPA2 (guanine nucleotide-binding protein subunit alpha): marker via orthology, IEA based on GNAQ (Hsa)
- HCM1 (Hcm1p): implicated via orthology, IEA based on FOXL2 (Hsa) | marker via orthology, IEA based on FOXA2 (Hsa)
- HNT2 (bis(5'-adenosyl)-triphosphatase): marker via orthology, IEA based on FHIT (Hsa)
- HOS2 (histone deacetylase HOS2): implicated via orthology, IEA based on HDAC3 (Hsa)
- HST1 (histone deacetylase HST1): marker via orthology, IEA based on SIRT1 (Hsa)
- IDP2 (isocitrate dehydrogenase (NADP(+)) IDP2): implicated via orthology, IEA based on IDH2 (Hsa)
- IDP3 (isocitrate dehydrogenase (NADP(+)) IDP3): implicated via orthology, IEA based on IDH2 (Hsa)
- IRA1 (GTPase-activating protein IRA1): marker via orthology, IEA based on NF1 (Hsa)
- IRA2 (Ras GTPase activating protein IRA2): marker via orthology, IEA based on NF1 (Hsa)
- JHD1: marker via orthology, IEA based on KDM2A (Hsa) | implicated via orthology, IEA based on KDM2A (Hsa)
- JHD2 (histone demethylase): marker via orthology, IEA based on KDM5A (Hsa)
- MCD1 (kleisin alpha): implicated via orthology, IEA based on RAD21 (Hsa)
- MLH1 (mismatch repair ATPase MLH1): marker via orthology, IEA based on MLH1 (Hsa)
- MSH2 (mismatch repair ATPase MSH2): implicated via orthology, IEA based on MSH2 (Hsa)
- MSH3 (mismatch repair protein MSH3): implicated via orthology, IEA based on MSH3 (Hsa)
- MSH5 (MutS family protein MSH5): implicated via orthology, IEA based on MSH5 (Hsa)
- MSN5 (karyopherin MSN5): implicated via orthology, IEA based on XPO5 (Hsa)
- MUP1 (Mup1p): marker via orthology, IEA based on SLC7A5 (Hsa)
- NDC80 (kinetochore-associated Ndc80 complex subunit NDC80): marker via orthology, IEA based on NDC80 (Hsa)
- NMA111 (Nma111p): marker via orthology, IEA based on HTRA1 (Hsa)
- NOP13 (Nop13p): marker via orthology, IEA based on HNRNPA2B1 (Hsa); IEA based on HNRNPA1 (Hsa)
- NPL3 (mRNA-binding protein NPL3): marker via orthology, IEA based on SRSF1 (Hsa)
- NUF2 (kinetochore-associated Ndc80 complex subunit NUF2): marker via orthology, IEA based on NUF2 (Hsa)
- PBS2 (mitogen-activated protein kinase kinase PBS2): implicated via orthology, IEA based on MAP2K7 (Hsa)
- PKC1 (protein kinase C): implicated via orthology, IEA based on PRKCB (Hsa)
- PKH1 (serine/threonine protein kinase PKH1): marker via orthology, IEA based on PDPK1 (Hsa)
- PKH2 (serine/threonine protein kinase PKH2): marker via orthology, IEA based on PDPK1 (Hsa)
- PLC1 (phosphatidylinositol phospholipase C): implicated via orthology, IEA based on PLCG1 (Hsa)
- POL2 (DNA polymerase epsilon catalytic subunit): implicated via orthology, IEA based on POLE (Hsa)
- PSR1 (phosphatase): marker via orthology, IEA based on CTDSPL (Hsa)
- PSR2 (putative phosphatase): marker via orthology, IEA based on CTDSPL (Hsa)
- RAD10 (DNA repair protein RAD10): marker via orthology, IEA based on ERCC1 (Hsa)
- RAD2 (ssDNA endodeoxyribonuclease RAD2): implicated via orthology, IEA based on ERCC5 (Hsa)
- RAD26 (DNA-dependent ATPase RAD26): implicated via orthology, IEA based on ERCC6 (Hsa)
- RAD3 (TFIIH/NER complex ATP-dependent 5'-3' DNA helicase subunit RAD3): implicated via orthology, IEA based on ERCC2 (Hsa)
- RAD52 (recombinase RAD52): implicated via orthology, IEA based on RAD52 (Hsa)
- RNR1 (ribonucleotide-diphosphate reductase subunit RNR1): marker via orthology, IEA based on RRM1 (Hsa)
- RNR2 (ribonucleotide-diphosphate reductase subunit RNR2): marker via orthology, IEA based on RRM2 (Hsa)
- RNR3 (ribonucleotide-diphosphate reductase subunit RNR3): marker via orthology, IEA based on RRM1 (Hsa)
- RNR4 (ribonucleotide-diphosphate reductase subunit RNR4): marker via orthology, IEA based on RRM2 (Hsa)
- RSC1 (RSC subunit protein RSC1): implicated via orthology, IEA based on PBRM1 (Hsa)
- RSC2 (Rsc2p): implicated via orthology, IEA based on PBRM1 (Hsa)
- SCH9 (serine/threonine protein kinase SCH9): marker via orthology, IEA based on AKT1 (Hsa); IEA based on AKT3 (Hsa)
- SDH1 (succinate dehydrogenase flavoprotein subunit SDH1): implicated via orthology, IEA based on SDHA (Hsa)
- SDH3 (succinate dehydrogenase cytochrome b subunit SDH3): implicated via orthology, IEA based on SDHC (Hsa)
- SDH9 (succinate dehydrogenase SDH9): implicated via orthology, IEA based on SDHA (Hsa)
- SHH3 (protein SHH3): implicated via orthology, IEA based on SDHC (Hsa)
- SIR2 (NAD-dependent histone deacetylase SIR2): marker via orthology, IEA based on SIRT1 (Hsa)
- SNF1 (AMP-activated serine/threonine-protein kinase catalytic subunit SNF1): marker via orthology, IEA based on PRKAA1 (Hsa)
- SNF2 (SWI/SNF catalytic subunit SNF2): implicated via orthology, IEA based on SMARCA4 (Hsa)
- SPE2 (adenosylmethionine decarboxylase SPE2): implicated via orthology, IEA based on AMD1 (Hsa)
- SSA1 (Hsp70 family ATPase SSA1): implicated via orthology, IEA based on HSPA1B (Hsa)
- SSA2 (Hsp70 family chaperone SSA2): implicated via orthology, IEA based on HSPA1B (Hsa)
- SSA3 (Hsp70 family ATPase SSA3): implicated via orthology, IEA based on HSPA1B (Hsa)
- SSA4 (Hsp70 family chaperone SSA4): implicated via orthology, IEA based on HSPA1B (Hsa)
- SSL2 (TFIIH/NER complex ATPase/helicase subunit SSL2): implicated via orthology, IEA based on ERCC3 (Hsa)
- STE13 (Ste13p): marker via orthology, IEA based on FAP (Hsa)
- STE6 (ATP-binding cassette a-factor transporter STE6): implicated via orthology, IEA based on ABCB1 (Hsa)
- STH1 (RSC chromatin remodeling complex ATPase subunit STH1): implicated via orthology, IEA based on SMARCA4 (Hsa)
- SWT21 (Swt21p): implicated via orthology, IEA based on WRAP53 (Hsa)
- TEL1 (DNA-binding protein kinase TEL1): implicated via orthology, IEA based on ATM (Hsa) | marker via orthology, IEA based on ATM (Hsa)
- TEP1 (putative phosphatidylinositol-3,4,5-trisphosphate 3-phosphatase): implicated via orthology, IEA based on PTEN (Hsa)
- TOP2 (DNA topoisomerase 2): marker via orthology, IEA based on TOP2A (Hsa) | implicated via orthology, IEA based on TOP2A (Hsa)
- TUB2 (beta-tubulin): implicated, ISS based on TUBB3 (Hsa) PMID:25860149
- URA6 (bifunctional uridylate/adenylate kinase): implicated via orthology, IEA based on CMPK1 (Hsa)
- YCF1 (ATP-binding cassette glutathione S-conjugate transporter YCF1): implicated via orthology, IEA based on ABCC2 (Hsa)

Further genes annotated to more specific terms (18):
ERV46, YJL070C, RAD4, SME1, SDP1, SMB1, SET2, AMD1, GCY1, CDC73, RLI1, YPR1, APC2, ECO1, IDP1, PTP1, STE7, PTP3

Disease: lung non-small cell carcinoma
A lung carcinoma that is characterized as any type of epithelial lung cancer other than small cell lung carcinoma.
Identifier: DOID:3908
Synonyms: non-small cell lung cancer; nonsmall cell lung cancer; non-small-cell lung carcinomas; NSCLC
Parent terms: is a bronchus carcinoma; is a lung carcinoma
Child terms with annotated genes: lung squamous cell carcinoma (18); lung adenocarcinoma (36); lung large cell carcinoma (1)
